Potato mop-top virus Sw: curated Gene Ontology annotations
Source: UniProt-GOA
Evidence codes: EXP inferred from experiment; ISS sequence or structural similarity

host cell cytoplasm (cellular component, GO:0030430)
- Q9IV54 (Movement protein TGB1): located in, EXP PMID:20923354

host cell endoplasmic reticulum membrane (cellular component, GO:0044167)
- Q9IV53 (Movement protein TGB2): located in, EXP PMID:15608333; located in, EXP PMID:23269927
- 8K protein (Suppressor of RNA silencing): located in, EXP PMID:16186244
- Q9IV52 (Movement protein TGB3): located in, EXP PMID:15608333; located in, EXP PMID:20350737

host cell nucleus (cellular component, GO:0042025)
- Q9IV54: located in, EXP PMID:20923354

ATP hydrolysis activity (molecular function, GO:0016887)
- Q9IV54: enables, ISS
